Relations of Homo sapiens ANO3 in MSigDB transcription factor motif sets, through Pathway Commons

ANO3 has its expression controlled by FOXO4; NR3C1.